Organism: Homo sapiens
Source: Enrichr library Rummagene kinases
Set type: gene sets mined from supplementary tables of open-access papers
Resource: https://rummagene.com/

Genes (12):
BBC3, BCL2L11, CDKN1B, CDKN1C, ESR1, FOS, MMP1, PPP2R2A, PTEN, SOD2, STAT5A, TIMP3

Set: PMC6584338-jcav10p2520s2.xlsx-total Validated 1577 genes-KIT 1 KIT
Study: PMC6584338
